GO term: cholesterol metabolic process
Species: Rattus norvegicus
Database: Gene Ontology annotations
Description: The chemical reactions and pathways involving cholesterol, cholest-5-en-3 beta-ol, the principal sterol of vertebrates and the precursor of many steroids, including bile acids and steroid hormones. It is a component of the plasma membrane lipid bilayer and of plasma lipoproteins and can be found in all animal tissues.
Identifier: GO:0008203
Synonyms: cholesterol metabolism
Parent terms: is a sterol metabolic process; is a secondary alcohol metabolic process
Child terms with annotated genes: cholesterol biosynthetic process (33); cholesterol catabolic process (8)
Aspect: biological process
Evidence codes: IBA biological aspect of ancestor; IDA direct assay; IEA electronic annotation; IMP mutant phenotype; ISO sequence orthology; ISS sequence or structural similarity; TAS traceable author statement

Genes annotated directly (22):
- Abca1 (ATP binding cassette subfamily A member 1): acts upstream of or within, ISO | involved in, IEA; ISO
- Apoa1 (apolipoprotein A1): acts upstream of or within, ISO | involved in, IBA; ISO
- Apoa4 (apolipoprotein A4): involved in, IBA; IEA; ISO
- Apoa5 (apolipoprotein A5): involved in, IBA
- Apoe (apolipoprotein E): acts upstream of or within, ISO | involved in, IBA; ISO
- Apof (apolipoprotein F): acts upstream of or within, ISO | involved in, IBA
- Ch25h (cholesterol 25-hydroxylase): acts upstream of or within, ISO | involved in, ISS; ISO
- Cyp11a1 (cytochrome P450, family 11, subfamily a, polypeptide 1): involved in, ISS; IBA; IEA; ISO
- Cyp11b1 (cytochrome P450, family 11, subfamily b, polypeptide 1): involved in, IBA
- Cyp11b2 (cytochrome P450, family 11, subfamily b, polypeptide 2): involved in, IBA
- Cyp27a1 (cytochrome P450, family 27, subfamily a, polypeptide 1): involved in, IDA PMID:2175615; IBA
- Cyp7b1 (cytochrome P450 family 7 subfamily B member 1): involved in, TAS PMID:12029625
- Fdx1 (ferredoxin 1): involved in, ISS; ISO
- Lcat (lecithin cholesterol acyltransferase): acts upstream of or within, ISO | involved in, IDA PMID:746355; IEA; ISO
- Nsdhl (NAD(P) dependent 3-beta-hydroxysteroid dehydrogenase NSDHL): acts upstream of or within, ISO | involved in, IBA; IEA
- Scap (SREBF chaperone): acts upstream of or within, ISO | involved in, ISS; IEA; ISO
- Soat1 (sterol O-acyltransferase 1): acts upstream of or within, ISO | involved in, TAS PMID:9555010; ISS; IBA; ISO
- Soat2 (sterol O-acyltransferase 2): acts upstream of or within, ISO | involved in, IDA PMID:12217884; IBA; ISO
- Sqle (squalene epoxidase): involved in, IMP PMID:9300786
- Srebf1 (sterol regulatory element binding transcription factor 1): involved in, IMP PMID:18071061; IEA; ISO
- Sult2a1 (sulfotransferase family 2A member 1): involved in, ISS; ISO
- Tsku (tsukushi, small leucine rich proteoglycan): involved in, ISS; ISO

Genes annotated directly: involved in, ISS; IEA; ISO (5):
Abca5, Cln8, Gba2, Pip4p1, Sult2b1

Genes annotated directly: acts upstream of or within, ISO (33):
- Aplp2 (amyloid beta precursor like protein 2)
- Apoa2 (apolipoprotein A2)
- Apoc1 (apolipoprotein C1)
- Apoc3 (apolipoprotein C3)
- App (amyloid beta precursor protein)
- Arv1 (ARV1 fatty acid homeostasis modulator)
- Cat (catalase)
- Ccdc3 (coiled-coil domain containing 3)
- Cnpy4 (canopy FGF signaling regulator 4)
- Dhcr24 (24-dehydrocholesterol reductase)
- Errfi1 (ERBB receptor feedback inhibitor 1)
- Fabp1 (fatty acid binding protein 1)
- Fech (ferrochelatase)
- Fgl1 (fibrinogen-like 1)
- Gpr146 (G protein-coupled receptor 146)
- Hnf1a (HNF1 homeobox A)
- Insig1 (insulin induced gene 1)
- Insig2 (insulin induced gene 2)
- Ldlr (low density lipoprotein receptor)
- Lep (leptin)
- Lepr (leptin receptor)
- Lipa (lipase A, lysosomal acid type)
- Lipc (lipase C, hepatic type)
- Lrp1 (LDL receptor related protein 1)
- Lrp5 (LDL receptor related protein 5)
- Mttp (microsomal triglyceride transfer protein)
- Pcsk9 (proprotein convertase subtilisin/kexin type 9)
- Pctp (phosphatidylcholine transfer protein)
- Pmp22 (peripheral myelin protein 22)
- Pon1 (paraoxonase 1)
- Scp2 (sterol carrier protein 2)
- Smpd1 (sphingomyelin phosphodiesterase 1)
- Tnfsf4 (TNF superfamily member 4)

Genes annotated directly: involved in, IEA; ISO (4):
Angptl3 Cln6 Ebp Gba1

Genes annotated directly: involved in, ISO (5):
- Abcg1 (ATP binding cassette subfamily G member 1)
- Apob (apolipoprotein B)
- Ces1d (carboxylesterase 1D)
- Il4 (interleukin 4)
- Sult1c3 (sulfotransferase family 1C member 3)

Genes annotated directly: involved in, IEA (4):
- Lipe (lipase E, hormone sensitive type)
- Fdxr (ferredoxin reductase)
- Star (steroidogenic acute regulatory protein)
- Cyp1a2 (cytochrome P450, family 1, subfamily a, polypeptide 2)

Further genes annotated to more specific terms (29):
Lbr LOC120102490 Cyp39a1 Mvk Scarb1 Msmo1 Fdft1 Hsd17b7 Tm7sf2 Dhcr7 Hsd3b7 Fdps Acat2 Hmgcs1 G6pd Pmvk Cyp51 Mvd AABR07021955.1 Npc1l1 Lss Cyp46a1 Cftr Akr1d1 Sc5d
Hmgcr Spatc1l Cyp7a1 Idi1
